runners
Homo sapiens, Harmonizome dataset GeneRIF Biological Term Annotations

Set type: biological term
Association: gene-biological term associations from literature-supported statements describing functions of genes
Measurement: association by literature curation

Genes (18):
ACE, AMPD1, CAT, CKM, CYBA, GPX1, GSTM1, GSTT1, HP, ICAM1, IL6, MMP9, MSTN, NPPA, SOD2, TNF, TNNI3, TNNT1
